GO term: axial cellular bud site selection
Species: Aspergillus nidulans FGSC A4
Database: Gene Ontology annotations
Description: The process of defining the next site of bud emergence adjacent to the last site of bud emergence on a budding cell.
Identifier: GO:0007120
Synonyms: axial bud site selection
Parent terms: is a cellular bud site selection; is a cell budding
Aspect: biological process
Evidence codes: IBA biological aspect of ancestor; IEA electronic annotation

Genes annotated directly (2):
- ANIA_04369 (guanine nucleotide exchange factor): involved in, IBA
- ANIA_04685 (putative RAS small monomeric GTPase (Rsr1)): involved in, IEA
